# store-operated calcium entry

Organism: Macaca mulatta
Source: Gene Ontology annotations
Aspect: biological process
Evidence codes: IBA biological aspect of ancestor; IEA electronic annotation

A calcium ion entry mechanism in the plasma membrane activated by the depletion of calcium ion from the internal calcium ion store in the endoplasmic reticulum.

Genes annotated directly (6):
- SRL (sarcalumenin): involved in, IBA
- ORAI1 (ORAI calcium release-activated calcium modulator 1): involved in, IBA; IEA
- STIM1 (stromal interaction molecule 1): involved in, IBA
- ORAI2 (ORAI calcium release-activated calcium modulator 2): involved in, IBA; IEA
- ORAI3 (ORAI calcium release-activated calcium modulator 3): involved in, IBA; IEA
- STIM2 (stromal interaction molecule 2): involved in, IBA

Genes annotated directly: involved in, IEA (4):
- MS4A1 (membrane spanning 4-domains A1)
- CRACR2A (calcium release activated channel regulator 2A)
- CRACR2B (calcium release activated channel regulator 2B)
- STIMATE (STIM activating enhancer)

Identifier: GO:0002115
Synonyms: capacitative calcium entry; SOCE; store-operated calcium import
Parent terms: is a calcium ion transport
